cyanocobalamin reductase (cyanide-eliminating) activity (GO:0033787)
Homo sapiens, miEAA, GO Annotations indirect mature

microRNAs (21):
hsa-let-7b-5p, hsa-miR-1827, hsa-miR-1910-3p, hsa-miR-2467-3p, hsa-miR-3174, hsa-miR-342-5p, hsa-miR-3612, hsa-miR-377-5p, hsa-miR-4257, hsa-miR-455-3p, hsa-miR-4695-5p, hsa-miR-6086, hsa-miR-6499-3p, hsa-miR-650, hsa-miR-6511a-5p, hsa-miR-6516-5p, hsa-miR-665, hsa-miR-6832-5p, hsa-miR-6840-3p, hsa-miR-6869-5p, hsa-miR-98-5p
